GO term: oxidoreductase activity, acting on metal ions
Species: Rattus norvegicus
Database: Gene Ontology annotations
Description: Catalysis of an oxidation-reduction in which the oxidation state of metal ion is altered.
Identifier: GO:0016722
Parent terms: is a oxidoreductase activity
Child terms with annotated genes: oxidoreductase activity, acting on metal ions, NAD or NADP as acceptor (5); oxidoreductase activity, acting on metal ions, oxygen as acceptor (15); iron-cytochrome-c reductase activity (1); transmembrane ascorbate ferrireductase activity (5)
Aspect: molecular function
Evidence codes: IBA biological aspect of ancestor; IEA electronic annotation; ISO sequence orthology

Genes annotated directly (2):
- Cybrd1 (cytochrome b reductase 1): enables, IEA; ISO
- Frrs1 (ferric-chelate reductase 1): enables, IBA; ISO

Further genes annotated to more specific terms (25):
- Cp (ceruloplasmin)
- Cyb561 (cytochrome b-561)
- Cyb561a3 (cytochrome b561 family, member A3)
- Cyb561d1 (cytochrome b561 family, member D1)
- Cyb561d2 (cytochrome b561 family, member D2)
- ENSRNOG00000065765
- Ftdc2 (ferritin domain containing 2)
- Fth1 (ferritin heavy chain 1)
- Fth1l1 (ferritin heavy chain 1 like 1)
- Fthl17a (ferritin, heavy polypeptide-like 17, member A)
- Fthl17b (ferritin, heavy polypeptide-like 17, member B)
- Fthl17cl1 (ferritin, heavy polypeptide-like 17, member C like 1)
- Fthl17fl (ferritin, heavy polypeptide-like 17, member F like)
- Ftmt (ferritin mitochondrial)
- Fxn (frataxin)
- Heph (hephaestin)
- Hephl1 (hephaestin-like 1)
- LOC120099305 (ferritin heavy chain-like)
- Mmachc (metabolism of cobalamin associated C)
- Mtrr (5-methyltetrahydrofolate-homocysteine methyltransferase reductase)
- Por (cytochrome p450 oxidoreductase)
- RGD1560203 (similar to ferritin heavy polypeptide-like 17)
- Steap2 (STEAP2 metalloreductase)
- Steap3 (STEAP3 metalloreductase)
- Steap4 (STEAP4 metalloreductase)
